# muscle cell development variant

Organism: Caenorhabditis elegans
Source: WormBase phenotype annotations

Any variation in the progression of a muscle cell over time, from initial commitment of the cell to a specific fate, to the fully functional differentiated cell compared to control.

Genes whose perturbation gives this phenotype (1):
- mup-4 (Transmembrane matrix receptor MUP-4): (allele) WB:WBVar00088890

Further genes annotated to more specific terms (28):
clh-5 cwn-2 cyk-1 daf-28 epi-1 fhod-1 gex-2 gex-3 lam-1 lam-2 madd-2 madd-4 pat-2 sem-5 tbx-9 unc-33 unc-40 unc-5 unc-51 unc-54 unc-6 unc-60 unc-73 unc-93 unc-95
unc-97 unc-98 wve-1

Identifier: WBPhenotype:0000815
Parent terms: is a cell development variant; is a muscle system development variant
Child terms with annotated genes: body wall cell development variant (28)
